Acute Chest Syndrome
Homo sapiens, Harmonizome dataset DisGeNET Gene-Disease Associations

A lung disease that involves a vasoocclusive crisis of the pulmonary vasculature seen in patients with sickle cell anemia. The crisis is initiated by a lung infection, and the resulting inflammation and loss of oxygen tension leads to sickling of red cells and further vasoocclusion. The disease has_symptom fever, has_symptom pleuritic chest pain, has_symptom tachypnea, has_symptom cough, has_symptom hypoxemia, has_symptom marked leukocytosis, and has_symptom diffuse infiltrates on chest radiograph. (Human Disease Ontology, DOID_1584)

Link: https://www.disgenet.org/browser/0/1/0/C0742343
Set type: disease
Association: gene-disease associations curated from genetic association studies
Measurement: genetic association by data aggregation from genome-wide association and other genetic association studies

Genes (360):
ABCB1, ABCC11, ABCC8, ABCG1, ABO, ACACA, ACACB, ACCS, ACE, ACE2, ACSL5, ACSL6, ACSS2, ADAMTS10, ADAMTS4, ADAMTS7, ADIPOQ, ADRB1, ADRB2, AGER, AGT, AGTR1, ALB, ALCAM, ALDH2,
ALOX5, ALOX5AP, ANGPT2, ANGPTL2, ANXA1, APLN, APOA1, APOB, APOE, ARG1, ARSA, ATP8B1, AVP, AZU1, BCL2, BDNF, BEST1, BMP4, BMS1, BSG, CAD, CARM1, CASP1, CASP9, CBLIF,
CCHCR1, CCL19, CCL2, CCL21, CCL5, CCN1, CCR5, CCS, CD14, CD28, CD36, CD40, CD40LG, CD44, CD80, CETP, CHDH, CHI3L1, CIITA, CKM, COL3A1, CPB2, CRISP2, CRP, CRYGC,
CSF3, CSHL1, CST3, CUBN, CX3CL1, CX3CR1, CXCL12, CXCL16, CXCL8, CYBA, CYP1A1, CYP2C19, CYP2D6, CYP3A4, CYP3A5, DGCR8, DHX40, DLX5, DLX6, DNER, EDN1, EDNRA, EGF, EGFR, EHMT1,
ELOVL2, ENHO, EPHX2, EPO, F10, F3, FABP3, FABP4, FADS1, FAS, FASN, FBN1, FCGR3A, FCGR3B, FEV, FGB, FGF23, FOXD3, FOXP3, FSD1, FSD1L, FSTL1, FTO, G6PD, GABPA,
GALNT4, GAS6, GCG, GCK, GDE1, GDF15, GJA4, GLI3, GLP1R, GNAI3, GP1BA, GPT, GREM1, GSTM1, GSTT1, HAMP, HBA1, HBA2, HDAC9, HGF, HLA-A, HLA-B, HLA-C, HLA-DRB1, HMOX1,
HNF1A, HPX, HSPA14, HSPA1A, HSPA4, HSPD1, HTR2A, HYAL2, ICAM1, IFNG, IGFBP4, IL10, IL13, IL15, IL17A, IL17D, IL18, IL1A, IL1B, IL1RN, IL2, IL27, IL2RA, IL33, IL37,
IL4, IL6, IL6R, INSRR, IRAK3, IRF1, IRF5, IRS1, ISG20, ITGA2B, JAK2, JPH3, JUP, KCNE5, KDR, KLF2, KLK1, KRT20, L1CAM, LASP1, LCAT, LCN2, LDLR, LEP, LEPR,
LGALS3, LGALS3BP, LIPA, LIPG, LPA, LPL, LRP2, LRRC32, MAPK8, MARCHF10, MARCHF7, MARCHF9, MAZ, MGP, MIF, MMP1, MMP2, MMP3, MMP8, MMP9, MMRN1, MOK, MPO, MRAS, MS4A1,
MSR1, MT-CO1, MT-CO2, MTHFD1L, MTHFR, MVD, MYDGF, NANOS1, NANOS3, NBL1, NDUFC2, NF2, NFE2L2, NFIC, NFKB1, NLRP3, NOS1, NOS2, NOS3, NPPB, NPR3, NR3C1, NRDC, OGG1, OLR1,
OPN1SW, OR10A4, P2RY1, P2RY12, PADI4, PAPPA, PCSK9, PCYT1A, PEAR1, PECAM1, PF4, PLA2G15, PLA2G1B, PLA2G2A, PLA2G4A, PLA2G6, PLA2G7, PLAT, PLB1, PLCB4, PLXNA2, POLR1H, POMC, PON1, POR,
POU2F3, PPARA, PPARG, PPIA, PPIG, PRKAR1A, PRKAR1B, PRSS55, PTGS1, PTGS2, PTH, PTPN22, PTX3, RAPGEF5, RBM45, RBPJ, RELA, REN, RNF39, RNH1, S100A12, S100A8, S100A9, SELE, SELENBP1,
SELL, SELP, SELPLG, SERPINA1, SERPINA5, SERPINE1, SERPINF1, SHBG, SIRT1, SLC29A1, SLC39A8, SLC5A2, SLC6A4, SMAD3, SMPX, SMUG1, SOCS1, SPP1, SPZ1, STAT3, STAT5A, STAT5B, SULT1A1, TBX21, TCF21,
TERF2IP, TFF3, TFPI, TGFB1, TGFB2, TGFB3, THBD, THBS1, THPO, TIMP2, TLR2, TLR4, TNF, TNFRSF11B, TNFRSF4, TNFRSF9, TNFSF11, TNFSF4, TNNI3, TNNT2, TP53, TTR, TYR, UBAP1, UCP1,
UCP2, VASP, VCAM1, VEGFA, VPS51, VSIR, VWF, XRCC3, ZC3H12A, ZGLP1
